GO term: GPI-anchor transamidase complex
Species: Xenopus laevis
Database: Gene Ontology annotations
Description: An enzyme complex which in humans and yeast consists of at least five proteins; for example, the complex contains GAA1, GPI8, PIG-S, PIG-U, and PIG-T in human, and Gaa1p, Gab1p, Gpi8p, Gpi16p, and Gpi17p in yeast. Catalyzes the posttranslational attachment of the carboxy-terminus of a precursor protein to a GPI-anchor.
Identifier: GO:0042765
Synonyms: GPIT complex
Parent terms: is a caspase complex; is a membrane protein complex; is a endoplasmic reticulum protein-containing complex; is a transferase complex; part of endoplasmic reticulum membrane
Aspect: cellular component
Evidence codes: IEA electronic annotation

Genes annotated directly: part of, IEA (5):
gpaa1.L pigk.S pigs.L pigt.L pigu.L
